Gene set: Cornelia De Lange Syndrome
Species: Homo sapiens
Database: Harmonizome dataset DisGeNET Gene-Disease Associations
Description: A genetic disease that is characterized by slow growth before and after birth, intellectual disability that is usually severe to profound, skeletal abnormalities involving the arms and hands, and distinctive facial features. (Human Disease Ontology, DOID_11725)
Link: https://www.disgenet.org/browser/0/1/0/C1853099
Set type: disease
Association: gene-disease associations curated from genetic association studies
Measurement: genetic association by data aggregation from genome-wide association and other genetic association studies

Genes (53):
EXT1 LZTR1 ARSD ATR STAG1 CRABP2 PDS5A BCL9 BRD4 GALNT14 PDS5B SMC3 TNKS AFF4 DYM SETD5 TAF6 HDAC8 RIT1 EP300 UTP23 SMC1A MYC RAF1 CEP63
CPAP FOXF1 ANKRD11 KRAS CARS1 CREBBP GSC MAU2 NIPBL DDX11 LGSN GPT GRM1 KMT2A EPS15L1 GH1 RAD21 PTPN11 SHOX2 CTCF ESCO2 TRPS1 CHRD STAG2 SOS1
NAALADL2 HDAC2 PHIP
